Organism: Mus musculus
Source: Gene Ontology annotations
Aspect: biological process
Evidence codes: IBA biological aspect of ancestor; IEA electronic annotation; ISO sequence orthology; ISS sequence or structural similarity

Genes annotated directly (6):
- Atm (ataxia telangiectasia mutated): involved in, IBA; IEA; ISO
- Dhx36 (DEAH-box helicase 36): involved in, ISS; IEA; ISO
- Hnrnpa2b1 (heterogeneous nuclear ribonucleoprotein A2/B1): involved in, ISO
- Naf1 (nuclear assembly factor 1 ribonucleoprotein): acts upstream of, ISO
- Rtel1 (regulator of telomere elongation helicase 1): involved in, IEA; ISO
- Tnks (tankyrase, TRF1-interacting ankyrin-related ADP-ribose polymerase): involved in, IEA; ISO

Further genes annotated to more specific terms (22):
Atr, Cct2, Cct3, Cct4, Cct5, Cct6a, Cct7, Cct8, Ctnnb1, Dkc1, Fbxo4, Gch1, Hnrnpa1, Hnrnpd, Parn, Pot1a, Pot1b, Ptges3, Tcp1, Terc, Wnt3a, Wrap53

GO term: positive regulation of telomere maintenance via telomere lengthening
Any process that activates or increases the frequency, rate or extent of telomere maintenance via telomere lengthening.
Identifier: GO:1904358
Synonyms: up regulation of telomere maintenance via telomere lengthening; up-regulation of telomere maintenance via telomere lengthening; upregulation of telomere maintenance via telomere lengthening
Parent terms: is a positive regulation of telomere maintenance; is a regulation of telomere maintenance via telomere lengthening
Regulates: positively regulates telomere maintenance via telomere lengthening
Child terms with annotated genes: positive regulation of telomere maintenance via telomerase (25)
